Relations of Homo sapiens C11orf42 in curated interaction databases, through Pathway Commons

C11orf42 interacts with SNX2 (IntAct/BioGRID) [PMID 26186194, 28514442, 33961781]; SNX5 (IntAct/BioGRID) [PMID 26186194, 28514442, 33961781].